GOBP_SECONDARY_ALCOHOL_METABOLIC_PROCESS
Homo sapiens, MSigDB 2026.2.Hs, GO biological process

secondary alcohol metabolic process

Exact source: GO:1902652

Members (131):
STAR MIR182 HMGCS1 TM7SF2 PMVK MIR30C1 APOA4 MAPK1 MIR185 ACAA2 CYP11A1 APOL2 LPCAT3 NR0B2 MIR27B APOA5 ACADVL ACADL INSIG2 KPNB1 APOF FDFT1 DGKQ APOA1 ERLIN1
MIR98 LDLR NSDHL EPHX2 AGTR1 SNX17 EBP SREBF2 MVK IDH1 MIR548P SCAP MBTPS2 NR1H4 FDXR CES1 GBA1 FDX1 ABCA1 UGT1A3 SULT1C3 SCARF1 SULT2B1 DGAT2 CYP1A2
LBR TTC39B LSS CLN8 FGF1 HDLBP AKR1D1 CYP46A1 DHCR24 HMGCR APOE CYP7A1 LIPE CYP11B1 PRKAA1 SEC14L2 CETP APOB IL4 CYP27A1 CYP39A1 PRKACA DHCR7 STARD3 FMO5
MIR27A LCAT GNB3 IDH3A CHLSN INSIG1 AGT CYP2C9 NPC1L1 CH25H PIP4P1 IDH3B QKI SREBF1 MVD LDLRAP1 SOAT2 OSBPL5 GBA2 CYP11B2 STARD4 MBTPS1 SULT2A1 PAQR3 CYP2D6
ABCA5 MIR342 G6PD CLN6 IDH2 MIR96 ACLY OSBPL1A MARCHF6 SC5D PLPP6 CYP51A1 SOAT1 IDI1 UGT1A4 SQLE PPARD CYP3A4 ERLIN2 AQP8 TSKU GNAI1 IDH3G MSMO1 ANGPTL3
HSD17B7 FDPS ABCG1 ARV1 GPR146 ABCG4
